Gene list: Thiolase deficiency
Species: Homo sapiens
Database: Enrichr library Rare Diseases AutoRIF Gene Lists
Set type: genes associated with a disease
Resource: https://amp.pharm.mssm.edu/geneshot/

Genes (116):
CYP27A1, PHYH, SCP2, GALT, PTS, TG, CBLIF, FAS, APOA1, SP1, CTDSPL, DBP, TPR, TOR2A, IL6, CYP7A1, MAK, TXNIP, GALNS, LIPE, NR1H3, SUCLG1, PKLR, TAT, EGF,
APOB, PDCD1, VILL, UCP2, PNPLA2, OGDH, TLR2, PEX5, CPT1A, SCARB1, NCEH1, AKR1D1, MTOR, KIT, SLA, ABCD2, CCL2, DDIT3, ABCD1, DNAJB1, HMGCL, ITGAX, CD4, LBP, APOE,
ACAT2, PEX7, DLD, AKT1, LDLR, CD68, FABP3, FABP1, CROT, SLC22A14, FH, HADHA, PPA2, ACADVL, CCR2, CYP17A1, SREBF1, CAPS, MGA, ACADSB, MTTP, MYD88, ABCD3, HSD17B10, CASP3,
CD36, UTS2R, C6, NFYA, PLCD1, GFAP, SLC16A1, BAX, LTB, AOX3P, UCP3, HSD17B4, SREBF2, ICAM1, AOX2P, DLEC1, C5, POLL, FASN, GPAM, AKT3, ACAT1, OAT, PGD, HSPA8,
TRMT10C, AOX1, DLST, ACADM, TLR4, GPAT4, CBS, ITCH, TNF, HADHB, PDHX, EHHADH, ABCA1, MBP, C2, PNPLA3
